# L-serine catabolic process

Organism: Macaca mulatta
Source: Gene Ontology annotations
Aspect: biological process
Evidence codes: IBA biological aspect of ancestor; IEA electronic annotation

The chemical reactions and pathways resulting in the breakdown of L-serine.

Genes annotated directly (5):
- AGXT (alanine--glyoxylate aminotransferase): involved in, IEA
- SDS (serine dehydratase): involved in, IEA; IBA
- SDSL (serine dehydratase like): involved in, IBA
- SHMT1 (serine hydroxymethyltransferase 1): involved in, IEA
- SHMT2 (serine hydroxymethyltransferase 2): involved in, IEA

Identifier: GO:0006565
Synonyms: L-serine breakdown; L-serine catabolism; L-serine degradation
Parent terms: is a L-serine metabolic process; is a amino acid catabolic process; is a proteinogenic amino acid catabolic process
